# o-3M3FBS

Organism: Homo sapiens
Source: Probes & Drugs

Targets (8):
- KMT2A (lysine methyltransferase 2A): biochemical pActivity 4.4
- MEN1 (menin 1): biochemical pActivity 4.4
- CYP2C19 (cytochrome P450 family 2 subfamily C member 19): biochemical pActivity 7.0
- LEF: biochemical pActivity 4.4
- TSHR (thyroid stimulating hormone receptor): biochemical pActivity 4.4
- CYP3A4 (cytochrome P450 family 3 subfamily A member 4): biochemical pActivity 5.6
- CYP1A2 (cytochrome P450 family 1 subfamily A member 2): biochemical pActivity 4.5
- CYP2D6 (cytochrome P450 family 2 subfamily D member 6 (gene/pseudogene)): biochemical pActivity 5.2
